stereocilium bundle
Homo sapiens, Harmonizome dataset COMPARTMENTS Text-mining Protein Localization Evidence Scores

An actin-based, cross-linked cellular protrusion on the apical surface of auditory and vestibular hair cells. Stereocilium bundles act as mechanosensory organelles by responding to fluid motion or fluid pressure changes. (Gene Ontology, GO_0032421)

Set type: cellular component
Association: protein-cellular component associations from automated text-mining of biomedical literature
Measurement: association by text-mining

Genes (171):
CDH23 PCDH15 MYO7A ESPN MYO15A WHRN USH1C ATP2B2 CLRN1 ADGRV1 PTPRQ MYO3A PLS1 TRIOBP USH2A ATOH1 MYH15 STRCP1 STRC FSCN1 MYO6 CFAP52 MYO1C USH1G POU4F3
MCOLN3 PTPRR TMC2 TMIE TPRN BARHL1 PDZD7 CLIC5 GRXCR2 GRXCR1 MYO3B FSCN2 ELMOD3 ELMOD1 VEZT VANGL2 MYO1E EPS8 LOXHD1 TMC1 TECTA CEACAM16 RDX FCHSD1 ADGRG2
EZR ELMOD2 CES5A TWF2 KNCN KPTN EPS8L2 CALM3 CALM2 CALM1 DVL2 PJVK MYH14 PRICKLE1 SPZ1 ACTG1 OTOG ATP6V1E1 FSCN3 TBC1D24 MYO7B TRPA1 CNGA3 FZD6 OCM
FCHSD2 MSN EMILIN1 MKS1 HCN1 TECTB DNAH8 RIPOR2 MYO1H OCM2 PDE6C MISP CNGA4 C4BPA ATP2B1 CIB2 CPLX3 NHERF2 AQP9 LHFPL5 PLS3 MIR183 FOXD2 C4B DOCK4
MCOLN2 DNAAF1 EPB41L1 MSRB3 LRRC4C EPB41 CALB1 PRICKLE2 ARL5B MYO1B PARD6B ITGA8 SYBU CALB2 GFI1 PCDH11Y MBNL2 PCDH11X LIG3 SYNJ2 IFT80 ACTB MYH9 MYO1F NOTCH1
PIGY EHD4 ZAN ATP8B1 ACP3 MPP3 COBL TSPAN8 TTC8 ARHGAP17 SPA17 ATP8A1 GANAB FZD3 IRF6 TRPM1 FHL1 ANK1 DOCK2 DVL3 UNC45B MGAM SPAG6 EHD2 TPM1
ATP2B3 NR1D1 ASIC2 DOCK5 BTNL2 SHB LSS PACSIN1 NEUROG1 ALPG STT3A ALPL ALPP ENTPD2 CNGB1 OPA1 NOX3 PTPRD ARL2 RARG PTPN12
